ethoxzolamide
Homo sapiens, DSigDB

Evidence: approved drug, ChEMBL activity

Targets (2):
- AQP4 (aquaporin 4)
- CA12 (carbonic anhydrase 12)
